GO term: ubiquitin-protein transferase activity
Species: Danio rerio
Database: Gene Ontology annotations
Description: Catalysis of the transfer of ubiquitin from one protein to another via the reaction X-Ub + Y = Y-Ub + X, where both X-Ub and Y-Ub are covalent linkages.
Identifier: GO:0004842
Parent terms: is a ubiquitin-like protein transferase activity
Child terms with annotated genes: ubiquitin protein ligase activity (259); ubiquitin conjugating enzyme activity (14)
Aspect: molecular function
Evidence codes: IBA biological aspect of ancestor; IDA direct assay; IEA electronic annotation; IGI genetic interaction; ISS sequence or structural similarity

Genes annotated directly (10):
- chfr (checkpoint with forkhead and ring finger domains, E3 ubiquitin protein ligase): enables, ISS; IBA
- dtl (denticleless E3 ubiquitin protein ligase adapter): contributes to, ISS
- klhl21 (kelch like family member 21): contributes to, ISS
- lnx2b (ligand of numb-protein X 2b): enables, IDA PMID:19668196
- maea (macrophage erythroblast attacher, E3 ubiquitin ligase): contributes to, IBA | enables, IEA
- marchf4a (membrane-associated ring finger (C3HC4) 4a): enables, IEA; ISS; IBA
- mib1 (MIB E3 ubiquitin protein ligase 1): contributes to, IDA PMID:17196985; IGI with mib2 PMID:17196985 | enables, IDA PMID:15013799; IEA
- rnf168 (ring finger protein 168): enables, IEA; ISS; IBA
- trim3a (tripartite motif containing 3a): enables, IDA PMID:22300786
- ube2s (ubiquitin-conjugating enzyme E2S): contributes to, ISS

Genes annotated directly: enables, IEA (83):
ankib1a, ankib1b, arel1, birc6, btr09, btr18, btr26, btr31, cblb, cblc, g2e3, hectd1, hectd2, hectd4, hecw1a, hecw1b, hecw2a, hecw2b, herc1, herc2, herc3, herc4, herc56.1, herc56.2, herc56.4,
huwe1, itchb, LOC558876, marchf4bl, mgrn1a, mgrn1b, mul3, nedd4a, nedd4l, obi1, pdzrn3a, pdzrn3b, rbbp6, rfwd3, rlim, rnf14, rnf144aa, rnf144ab, rnf144b, rnf157, rnf181, rnf185, rnf19a, rnf19b, rnf20,
rnf213b, rnf217, rnf220b, rnf31, rnf40, rnf5, rnf6, rnf8, si:ch211-278j3.3, si:ch211-57f7.7, si:ch73-30l9.1, si:dkey-181m9.8, smurf2, stub1, trim35-3, trim35-31, trim35-4, trim35-40, trip12, ube2q1, ube2q2, ube3b, ube3c, ube4a, ube4b,
ubox5, ubr5, wdsub1, wwp1, wwp2, zgc:112970, zgc:173581, zmp:0000000524

Genes annotated directly: enables, ISS (10):
rag1, rnf152, rnf41, siah1, ube2t, ube2wa, ube2wb, uhrf1, znrf1, znrf3

Genes annotated directly: enables, IBA (8):
lnx1, lnx2a, marchf2, nsmce1, rnf141, rnf146, rnf169, tnfaip3

Genes annotated directly: enables, IEA; ISS (4):
arih1, arih1l, hace1, traf6

Genes annotated directly: enables, IEA; IBA (8):
cnot4a hectd3 marchf11 marchf4b marchf9 rnf123 rnf213a traf2b

Further genes annotated to more specific terms (173):
si:dkey-3h3.3, pja2, dtx3lb.2, ppp1r11, traf3ip2b, rnf145b, trim35-21, rc3h2, rnf26, rnf44, rnf220a, si:ch211-212k18.15, ubr3, dtx2, btr02, trim3b, si:ch211-216p19.6, rnf150b, mylipb, trim35-45, znrf2b, ube2z, trim8a, si:dkey-219e21.4, mkrn1,
nosip, zgc:174353, ark2ca, si:dkey-183c6.9, trim33, trim33l, birc7, si:dkey-27d5.13, dtx4b, cbll1, trim13, si:ch211-175l6.2, si:ch73-364h19.2, si:ch211-59o9.10, trim62.1, rnf223, fbxo40.2, trim66, si:rp71-45g20.10, si:dkey-27d5.4, traf5, marchf5l, rnf2, lrsam1, trim45,
peli1a, peli3, rnf182, ttc3, marchf1, si:dkey-23f9.8, trim54, mid1, rnf130, ark2cb, kcmf1, rnf150a, trim35-25, birc2, rnf115a, tmem129, rnf11b, si:dkey-23f9.12, marchf8, ube2l3b, amfrb, si:dkey-23f9.11, trim35-33, rnf43, toporsb,
trim35-22, trim16, rnf151, siah2l, si:ch211-114c12.5, trim23, rnf180a, ubr1, wdr24, pias4a, zfp91, dtx3, trim35-10, trim59, asb12a, sharpin, rc3h1b, trim35-34, rnf111, marchf6, shprh, btr04, trim35-44, trim36, zgc:174357,
si:rp71-45g20.11, mylipa, rnf166, trim35-13, traf2a, anapc10, rnf216, trim2b, si:dkey-18p12.4, aktip, zmp:0000000662, trim107, rbck1, bard1, rnf25, trim35-14, bspry, pex2, si:busm1-163l24.3, marchf7, rnf208, si:ch211-284e13.9, lonrf1, trim35-23, si:dkey-23f9.9,
ube3d, rnf167, e4f1, ube2ql1, sh3rf1, rnf10, rnf170, trim71, ltn1, ube2o, si:dkey-74k8.4, mdm2, traf3ip2l, si:dkey-219e21.2, sh3rf2, rnf34b, ube2c, fbxo44.1, mkrn4, ubr2, msl2b, traf3ip2a, syvn1, rnf215, zgc:174355,
rchy1, znfx1, neurl1aa, nccrp1, dtx3la, im:7152348, neurl1ab, rnf34a, mycbp2, ube2e3, si:ch211-198k9.6, neurl1b, si:dkey-27d5.5, rnft2, rnf145a, msl2a, shrprbck1r, znf598, si:dkey-183n20.15, rnf115b, ark2n, toporsa, traf1
